Phenotype: vulval muscle physiology variant
Species: Caenorhabditis elegans
Database: WormBase phenotype annotations
Description: Animals exhibit variations in any physical or chemical process required for cells as a collective unit of the vulva muscle system to carry out their normal functions or activities or be able to perceive and respond to stimuli, compared to control animals.
Identifier: WBPhenotype:0001075
Parent terms: is a reproductive system physiology variant; is a hermaphrodite physiology variant; is a muscle cell physiology variant

Genes whose perturbation gives this phenotype (1):
- tni-3 (Troponin I 3): (RNAi) WBPaper00025009
